Organism: Homo sapiens
Source: Harmonizome dataset GO Cellular Component Annotations 2015
Set type: cellular component

Genes (1):
ERN1

Gene list: ire1 complex
A type-I transmembrane protein complex located in the endoplasmic reticulum which forms in response to the accumulation of unfolded protein in the ER and evokes the unfolded protein response (UPR) by splicing the mRNA encoding master transcriptional regulators of the UPR, Hac. It cleaves a single phosphodiester bond in each of two RNA hairpins (with non-specific base paired stems and loops of consensus sequence CNCNNGN, where N is any base) to remove an intervening intron from the target transcript. Its catalytic activity depends on its conformation as a dimer and oligomer. (Gene Ontology, GO_1990332)
Link: http://amigo.geneontology.org/amigo/term/GO:1990332
